syndromic X-linked intellectual developmental disorder, Snijders Blok type
Homo sapiens, Alliance of Genome Resources disease annotations

A syndromic X-linked intellectual disability characterized by mildly to severely impaired intellectual development with variable other features including brain abnormalities, microcephaly, hypotonia, movement disorder and/or spasticity, ventricular enlargement, hypoplasia, and behavioral problems that has material basis in heterozygous or hemizygous mutation in the DDX3X gene on Xp11. It occurs predominantly in females.

Identifier: DOID:0070777
Synonyms: DDX3X-RELATED CONDITION; DDX3X-RELATED DISORDERS; DDX3X-RELATED NEURODEVELOPMENTAL DISORDER; DDX3X-RELATED X-LINKED INTELLECTUAL DISABILITY; INTELLECTUAL DEVELOPMENTAL DISORDER, X-LINKED, SYNDROMIC, SNIJDERS BLOK TYPE; INTELLECTUAL DISABILITY, X-LINKED 102
Parent terms: is a syndromic X-linked intellectual disability
Evidence codes: IAGP association of genotype and phenotype; IEA electronic annotation

Associated genes (1):
- DDX3X (DEAD-box helicase 3 X-linked): implicated via orthology, IEA based on Ddx3x (Mmu) | implicated, IAGP
